Organism: Caenorhabditis elegans
Source: Alliance of Genome Resources curated wild-type expression

Genes expressed here (3):
- egl-18 (Putative transcription factor egl-18): (Nematoda Life Stage, in situ reporter) PMID:11532911
- hlh-1 (Myoblast determination protein 1 homolog): (Nematoda Life Stage, immunohistochemistry) PMID:2175254
- elt-6 (Transcription factor elt-6): (Nematoda Life Stage, in situ reporter) PMID:11532911

Structure: MSppappp
Embryonic cell of pedigree MSppappp.
Identifier: WBbt:0006450
Parent terms: is a body wall muscle cell from MS lineage; is a embryonic cell; is a DMR muscle
